Organism: Homo sapiens
Source: MSigDB 2026.2.Hs, GO biological process

Members (5):
- CELSR2 (cadherin EGF LAG seven-pass G-type receptor 2)
- NOG (noggin)
- PTCH1 (patched 1)
- SSBP3 (single stranded DNA binding protein 3)
- TBX18 (T-box transcription factor 18)

Set: GOBP_NEURAL_PLATE_PATTERN_SPECIFICATION
neural plate pattern specification
Exact source: GO:0060896
